Organism: Homo sapiens
Source: miEAA, miRWalk GO mature

microRNAs (8):
hsa-miR-1-3p, hsa-miR-124-3p, hsa-mir-877, hsa-miR-335-5p, hsa-miR-92a-3p, hsa-miR-346, hsa-miR-331-3p, hsa-miR-10a-5p

microRNA set: GO0031362 anchored to external side of plasma membrane
